Set: PMC9135566-5068523.f1.docx-0-ACVR1 ACVR1
Species: Homo sapiens
Database: Enrichr library Rummagene kinases
Study: PMC9135566
Set type: gene sets mined from supplementary tables of open-access papers
Resource: https://rummagene.com/

Genes (31):
ALX4, BMP1, CC2D2A, CCNQ, COG1, COL9A1, CTSK, DMP1, EP300, FGF23, FLNB, GJA1, GORAB, HOXA11, IDUA, LEMD3, LRP4, MKS1, NAGLU, NLRP3, OFD1, PIGV, PPIB, ROR2, SERPINH1,
SLC34A3, SP7, TBX5, THPO, TRAPPC2, WDR35
